Organism: Saccharomyces cerevisiae S288C
Source: Alliance of Genome Resources disease annotations
Evidence codes: IEA electronic annotation

Associated genes (1):
- SPE1 (ornithine decarboxylase SPE1): marker via orthology, IEA based on Azin1 (Rno)

Disease: pneumocystosis
An opportunistic mycosis that is located in lungs, but can also occur in eyes, ears, skin, thyroid, pituitary, palate, parathyroid, esophagus, pleura, heart, liver, spleen, small intestine, adrenals, kidneys, bone marrow, and lymph nodes, has material basis in Pneumocystis jirovecii that effects interstitial and alveolar tissues and has symptom nonproductive cough, has symptom shortness of breath, and has symptom fever.
Identifier: DOID:11339
Synonyms: Pneumocystis carinii Pneumonia; Pneumocystis jirovecii pneumonia; Pneumocystis pneumonia; Pneumocystis Pneumonias; Pneumocystoses; Pneumocystosis pneumonia
Parent terms: is a opportunistic mycosis; is a pneumonia; is a Fungal Lung Diseases; is a Pneumocystis Infections
